Organism: Homo sapiens
Source: Enrichr library Rummagene signatures
Set type: gene sets mined from supplementary tables of open-access papers
Resource: https://rummagene.com/

Labelled up (59):
ANXA9, AREG, ASS1, BLVRB, BTG3, CA12, CA2, CAV1, CCN5, CCNA1, CHST8, CPE, CXCL14, CYP4F11, CYP4F12, CYP4F2, DHCR7, DNAJC12, DUSP2, EEIG1, EMP2, GAL, GINS2, GLA, HR,
IDH2, IL17RB, ISG20, ITPK1, KCNK5, KLF4, LAMC2, LSR, MAPT, MICOS10-NBL1, NBL1, NCOR2, NMU, PCP4, PDLIM3, PDZK1, PDZK1P1, PERP, PGR, PLAC1, PRSS23, PTGES, RAB31, RAPGEFL1, RET,
SEMA3B, SERPINA1, SERPINA5, SFN, SLC1A4, SLC27A2, SLC7A5, TNNC1, XBP1

Gene list: PMC5364060-NIHMS808256-supplement-supp table1.xlsx-LS Pathways Up - Genes-Estrogen Response Late
Study: PMC5364060
